Laryngostenosis
Homo sapiens, DisGeNET, all sources

UMLS: C0023075
Class: Disease or Syndrome

Score 0.1 to 0.3 (11):
SLC26A2, FLNB, KIF22, LAMA3, LAMB3, LAMC2, GRIP1, FERMT1, FRAS1, FREM2, MYMK
